regulation of sterol biosynthetic process
Homo sapiens, Harmonizome dataset GO Biological Process Annotations 2025

Link: http://amigo.geneontology.org/amigo/term/GO:0106118
Set type: biological process
Association: gene-biological process associations from curated gene annotations
Measurement: association by literature curation

Genes (10):
SCAP MBTPS2 ERLIN2 ERLIN1 ABCA2 MBTPS1 GPR146 AQP8 LPCAT3 SEC14L2
